Organism: Homo sapiens
Source: Harmonizome dataset GO Biological Process Annotations 2015
Set type: biological process

Genes (360):
ACACA, ACACB, ACLY, ACOT7, ACP3, ADA, ADCY1, ADCY10, ADCY2, ADCY3, ADCY4, ADCY5, ADCY6, ADCY7, ADCY8, ADCY9, ADCYAP1, ADK, ADM, ADORA2A, ADSL, ADSS1, ADSS2, AFMID, AK1,
AK2, AK3, AK5, AK6, AK7, AK8, AK9, ALDOA, ALDOB, AMPD1, AMPD2, AMPD3, APRT, AQP1, ASPDH, ATIC, ATP2B2, ATP5F1A, ATP5F1B, ATP5F1C, ATP5F1D, ATP5F1E, ATP5MC1, ATP5MC2, ATP5MC3,
ATP5ME, ATP5MF, ATP5MG, ATP5MGL, ATP5PB, ATP5PD, ATP5PF, ATP5PO, ATP6V0A1, ATP6V0A2, ATP6V0A4, ATP6V1A, ATP6V1B1, ATP6V1B2, ATP7A, B4GALNT2, BAD, BPNT1, CACNB4, CAD, CALCRL, CARD11, CASK, CAT, CGAS,
CHCHD10, CMPK1, CMPK2, CNP, COASY, CROT, CSGALNACT1, CTNS, CTPS1, CTPS2, CYB5R4, DCAKD, DCK, DCTD, DCXR, DERA, DGUOK, DHFR, DHFR2, DHODH, DLG1, DLG2, DLG3, DLG4, DMAC2L,
DNPH1, DPAGT1, DPM1, DPYD, DTYMK, DUT, ENPP1, ENTPD4, ENTPD5, EXTL2, FHIT, FIGNL1, FLAD1, FMO1, FMO2, FUT8, FXN, G6PD, GALT, GARS1, GART, GCK, GDA, GFPT1, GFPT2,
GFUS, GLYR1, GMDS, GMPPA, GMPPB, GMPR, GMPR2, GMPS, GNE, GNPNAT1, GPD1, GPD1L, GPX1, GUCA2B, GUCY1A1, GUCY1A2, GUCY1B1, GUCY2C, GUCY2D, GUCY2F, GUK1, H6PD, HAAO, HIBADH, HINT1,
HMGCR, HPRT1, HTR2B, HTR2C, IDH1, IDH3B, IMPDH1, IMPDH2, ITPA, KARS1, KCNAB2, KMO, KYNU, LDHB, LDHC, MAGI3, MAPDA, MBD4, MCCC2, MCEE, MDH1, MDH2, ME1, MGAT1, MLYCD,
MPG, MPI, MPP1, MPP2, MPP3, MSH2, MT-ATP6, MT-ATP8, MT-CO1, MTHFD1, MTHFD2L, MUTYH, NADK, NADK2, NADSYN1, NAMPT, NAPRT, NAXD, NAXE, NDUFA10, NDUFS1, NIPSNAP2, NME1, NME3, NME4,
NME5, NME6, NME7, NME8, NME9, NMNAT1, NMNAT2, NMNAT3, NMRK1, NMRK2, NOX1, NPPA, NPPB, NPPC, NPR1, NPR2, NSF, NT5C, NT5C1A, NT5C2, NT5C3A, NT5C3B, NT5E, NT5M, NTHL1,
NUDT1, NUDT12, NUDT15, NUDT16, NUDT18, NUDT3, NUDT4, NUDT5, NUDT7, NUDT9, OGA, OGDH, OGG1, PAICS, PANK1, PANK2, PANK3, PANK4, PAPSS1, PAPSS2, PCK2, PDE10A, PDE11A, PDE1A, PDE1B,
PDE2A, PDE3A, PDE3B, PDE4A, PDE4B, PDE4C, PDE4D, PDE5A, PDE6A, PDE6B, PDE7A, PDE7B, PDE8A, PDE8B, PFAS, PGD, PGLS, PGM3, PKLR, PMM1, PMM2, PNKP, PNP, PPAT, PPCDC,
PPCS, PRKAG2, PRPS1, PRPS1L1, PRPS2, PRPSAP1, PRPSAP2, PRTFDC1, PTGIS, PTGS2, PTH, PTHLH, PUDP, QPRT, RAMP2, REXO2, RFK, RNASEH2B, RORA, RP2, RPE, RPEL1, RPIA, RRM1, RRM2,
RRM2B, SAMHD1, SLC25A13, SLC25A25, SLC26A1, SLC26A2, SLC35A3, SLC35B2, SLC35B3, SLC35D1, SMARCAD1, SMUG1, STOML2, SULT1A1, SULT1A2, SULT1B1, SULT1C2, SULT1C4, SULT1E1, SULT2A1, SULT2B1, SULT4A1, SURF1, TAAR1, TALDO1,
TBPL1, TCIRG1, TDG, TEFM, TGDS, TGFB1, TJP2, TK1, TK2, TKT, TP53I3, TPI1, TYMP, TYMS, UAP1, UCK1, UCK2, UCKL1, UCN2, UGDH, UGGT1, UGGT2, UGP2, UMPS, UNG,
UPP1, UPP2, UPRT, UQCRB, UQCRC1, UQCRC2, UQCRH, UXS1, VPS9D1, XDH

Gene list: nucleotide metabolic process
The chemical reactions and pathways involving a nucleotide, a nucleoside that is esterified with (ortho)phosphate or an oligophosphate at any hydroxyl group on the glycose moiety; may be mono-, di- or triphosphate; this definition includes cyclic nucleotides (nucleoside cyclic phosphates). (Gene Ontology, GO_0009117)
Link: http://amigo.geneontology.org/amigo/term/GO:0009117
